# system process

Organism: Bos taurus
Source: Gene Ontology annotations
Aspect: biological process
Further genes annotated only to more specific terms: 1508
Evidence codes: IEA electronic annotation

A multicellular organismal process carried out by any of the organs or tissues in an organ system. An organ system is a regularly interacting or interdependent group of organs or tissues that work together to carry out a biological objective.

Genes annotated directly: involved in, IEA (79):
A0A3Q1LNF5 E1BCD7 F11R F1MEC4 HTR4 ITGA3 KCNQ1 LOC107133172 NOS1 NPPA NPPB OR51A24 OR51A3 OR51A4 OR51A42 OR51A42B OR51A49 OR51A5 OR51A7 OR51A8 OR51A8B OR51AB4 OR51AC4 OR51AG1 OR51D1
OR51E1 OR51E2 OR51F1 OR51F16 OR51F1B OR51F2 OR51F23 OR51F23D OR51F4 OR51F5 OR51F5B OR51F5C OR51G2 OR51G4 OR51H1 OR51H5 OR51H8 OR51K2 OR51K7 OR51L15 OR51L16 OR51L1B OR51L1C OR51L22 OR51L4
OR51M1 OR51P1 OR51P1B OR51Q1 OR51R1 OR51S1 OR51S1B OR51T1 OR51V1 OR51V1B OR51V1D OR51V21 OR51V22 OR52I11 OR52I1B OR56A1 OR56A3 OR56A3G OR56A3H OR56A4E OR56A9 OR56B2C OR56B2E OR56B42 OR56B42B
TBC1D8 TBC1D9 TBC1D9B TRPA1

Identifier: GO:0003008
Synonyms: organ system process
Parent terms: is a multicellular organismal process
Child terms with annotated genes: muscle system process (103); circulatory system process (178); renal system process (52); respiratory system process (5); excretion (11); digestive system process (33); nervous system process (1328); endocrine process (16)
